exonucleolytic trimming involved in rRNA processing (GO:0000459)
Saccharomyces cerevisiae, YeastEnrichr library GO Biological Process 2018

Set type: genes annotated to a Gene Ontology biological process

Genes (20):
- BRX1 (ribosome biogenesis protein BRX1)
- CSL4 (exosome non-catalytic core subunit CSL4)
- DIS3 (exosome catalytic subunit DIS3)
- GSP1 (Ran GTPase GSP1)
- LRP1 (Lrp1p)
- MPP6 (Mpp6p)
- MTR3 (exosome non-catalytic core subunit MTR3)
- MTR4 (ATP-dependent RNA helicase MTR4)
- REX2 (Rex2p)
- REX3 (RNA exonuclease)
- RLP7 (Rlp7p)
- RNH70 (Rnh70p)
- RRP4 (exosome non-catalytic core subunit RRP4)
- RRP40 (exosome non-catalytic core subunit RRP40)
- RRP42 (exosome non-catalytic core subunit RRP42)
- RRP43 (exosome non-catalytic core subunit RRP43)
- RRP45 (exosome non-catalytic core subunit RRP45)
- RRP46 (exosome non-catalytic core subunit RRP46)
- RRP6 (exosome nuclease subunit RRP6)
- SKI6 (exosome non-catalytic core subunit SKI6)
